Disease: congenital disorder of glycosylation Icc
Species: Rattus norvegicus
Database: Alliance of Genome Resources disease annotations
Description: A congenital disorder of glycosylation type I characterized by developmental delay, impaired intellectual development, and mild facial dysmorphism associated with abnormal serum transferrin isoelectic focusing consistent with a type 1 pattern that has material basis in hemizygous mutation in the MAGT1 gene on chromosome Xq21.1.
Identifier: DOID:0111839
Synonyms: CDG1CC; congenital disorder of glycosylation type 1cc; congenital disorder of glycosylation type Icc
Parent terms: is a congenital disorder of glycosylation type I; is a X-linked recessive disease
Evidence codes: IEA electronic annotation

Associated genes (1):
- Magt1 (magnesium transporter 1): implicated via orthology, IEA based on MAGT1 (Hsa)
